# MESTRANOL

Organism: Homo sapiens
Source: Harmonizome dataset DGIdb Drug Targets 2026
Set type: drug
Association: protein-drug associations by data aggregation and curation
Measurement: association by data aggregation

Genes (9):
TSHB, AGT, GGT1, ESR1, CYP2C9, CYP2C19, CYP1A2, CYP2D6, AR

Link: https://dgidb.org/results?searchType=drug&searchTerms=MESTRANOL
